Organism: Homo sapiens
Source: miEAA, NPInter mature

microRNAs (13):
- hsa-miR-125a-3p
- hsa-miR-125b-5p
- hsa-miR-146a-3p
- hsa-miR-146b-5p
- hsa-miR-152-3p
- hsa-miR-330-3p
- hsa-miR-4319
- hsa-miR-495-3p
- hsa-miR-520f-3p
- hsa-miR-5688
- hsa-miR-670-5p
- hsa-miR-7153-5p
- hsa-miR-760

microRNA set: NONHSAG033938
